# splicing factor binding

Organism: Homo sapiens
Source: Gene Ontology annotations
Aspect: molecular function
Evidence codes: IDA direct assay; IEA electronic annotation; IPI physical interaction; ISS sequence or structural similarity

Binding to a protein involved in the process of removing sections of the primary RNA transcript to form the mature form of the RNA.

Genes annotated directly (6):
- RBM20 (RNA binding motif protein 20): enables, IDA PMID:24960161
- RBM14 (RNA binding motif protein 14): enables, IEA
- SF3B5 (splicing factor 3b subunit 5): enables, IDA PMID:27720643; IDA PMID:28541300
- SF3B4 (splicing factor 3b subunit 4): enables, IDA PMID:27720643; IDA PMID:28541300
- DYRK1A (dual specificity tyrosine phosphorylation regulated kinase 1A): enables, ISS
- SF3B1 (splicing factor 3b subunit 1): enables, IPI with U2AF2 PMID:16376933; IDA PMID:27720643

Identifier: GO:1990935
Parent terms: is a protein binding
